Organism: Homo sapiens
Source: Enrichr library PFOCR Pathways 2023
Set type: genes read from a pathway figure of a published paper
Resource: https://pfocr.wikipathways.org/

Genes (11):
BAMBI, ILK, SMAD1, SMAD4, SMAD5, SMAD6, SMAD7, SMURF1, SMURF2, TF, TRF

Gene list: PMC5795989 F1
Study: PMC5795989
